Organism: Homo sapiens
Source: ChEA3 tissue library, pancreas
Content: genes co-expressed with the factor in samples of this tissue

Co-expressed genes (300):
POLR2E TIMM17B RPP25L PAFAH1B3 CLPP TIMM13 MRPL34 LSM4 CD320 FDX2 FAM174C TMEM147 SLC25A11 BCKDK COMMD5 DGCR6L FAHD2B MRPL28 SSNA1 LSM2 TBCB GPX4 BAD LAGE3 MRPL2
ETV2 COPS6 HIGD2A RPP21 EIF4EBP1 CUEDC2 JOSD2 ZDHHC12 CCDC124 NDUFAF3 TMEM141 CDK5 EXOSC4 DNPH1 PSENEN TEN1 WDR18 MRPS24 CUTA ABT1 POLR2J LENG1 ARL2 POLR2I OCEL1
ISOC2 MRPS26 ZNF581 CHMP6 PEX11G RTL8B MRPL38 NME4 APRT TRAPPC6A CCDC167 TFPT TMEM120A C19orf53 ATPAF2 CHCHD5 VMA22 RMND5B TXN2 AGBL5 TSEN34 ZNRD2 MRPL43 MLST8 ACOT8
MRPS18A AP2S1 MEA1 NMRAL1 DCXR SWSAP1 GADD45GIP1 AURKAIP1 NOSIP ANAPC11 GCHFR ALKBH7 ATOX1 SLX9 MICOS13 ZNF576 SPACA9 CHLSN TMEM42 RPUSD3 NTHL1 UBE2E2 TEX264 DTNBP1 RANGRF
MRPL12 LAMTOR4 NDUFS6 FIBP ATP6V1F RFXANK ATP5F1D PGLS PTRHD1 CDK4 UQCC2 NR2C2AP FLYWCH2 GTF3C6 RNF5 PHPT1 NDUFS8 FUOM PPP4C MRPL27 RPS15 TMEM18 MZT2A ARMCX7P RTL8A
PMM1 BABAM1 FUZ DYNLRB1 POP7 GAMT LAMTOR1 ELP6 HSD17B14 TMEM191A CISD3 CHCHD6 SWI5 THAP3 PRELID1 AK1 POLR1H RP11-195F19.5 YIF1A IFT27 NAA10 UBL7 IGFLR1 ADISSP DCTN3
RITA1 DGUOK MVB12A MRPS34 TMEM14C AIP NDUFB7 RNF216P1 DYNLT2B PAGR1 NDUFB6 MYL6B PEPD MRPL53 MIEN1 PIN1 PRDX2 COA4 VPS72 HMGN3 DDA1 PPP1CA CMC1 NDUFB11 PMVK
FAM241B RTL8C SNAPC2 PIH1D1 OTUB1 NBDY TMEM11 OXLD1 IMP4 DDT COX5B NT5C3B MOSPD3 MED10 SDHAF1 HSD17B10 HSPBP1 C11orf98 DCPS FARSA MTLN NDUFA11 TMEM187 ECSIT MZT2B
CNPY3 MRPL11 ARL16 LIN37 MTFP1 NDUFS3 NDUFS7 DDRGK1 MRPL14 RNASEH2C PDRG1 SMIM29 SNX17 LSM7 RP11-12M9.3 MRPL21 NUDC TADA3 ABHD14A DYNLL1 SPCS1 MRPL17 THAP7 NDUFB10 NOL12
CSNK2B PRR13 MYG1 SNAPIN DGCR6 NELFE DMAC1 HSCB MIF4GD SELENOH NTMT1 HINT2 SHLD1 RPL18A RPS19BP1 FKBP1B MRPL4 AKIP1 MGMT OAZ1 BORCS6 USE1 YIF1B WDR54 ACD
NAXE SNF8 CCR10 BANF1 CYB561D2 NSUN5 MPG FXN TMEM219 SPAG7 OCIAD2 DNAJC30 GPANK1 COA3 COX6B1 PFN1 SNRNP25 DHPS PSMD8 NHP2 DTYMK MCAT RAC3 RABAC1 TBC1D22A
MRPS12 ELOB HDDC2 SMDT1 ZNF511 TMEM160 AC004453.8 JAGN1 NDUFB9 RSPH9 C6orf136 SMIM11 AC002398.9 SURF2 RPSAP75 UBE2I INKA1 MRPL23 BPHL MCRIP1 ANKRD39 FBXO6 ADRM1 SRA1 DBNDD2

Transcription factor: THAP8 (THAP domain containing 8)
